# positive regulation of establishment of T cell polarity

Organism: Mus musculus
Source: Gene Ontology annotations
Aspect: biological process
Evidence codes: IBA biological aspect of ancestor; IEA electronic annotation; IMP mutant phenotype; ISO sequence orthology

Any process that activates or increases the frequency, rate or extent of establishment of T cell polarity.

Genes annotated directly (4):
- Abl1 (Abl proto-oncogene 1, non-receptor tyrosine kinase): involved in, IMP PMID:22810897; IEA
- Abl2 (ABL proto-oncogene 2, non-receptor tyrosine kinase): involved in, IMP PMID:22810897; IEA
- Dock8 (dedicator of cytokinesis 8): involved in, IMP PMID:28028151; IBA; IEA; ISO
- Flot2 (flotillin 2): involved in, IEA; ISO

Identifier: GO:1903905
Synonyms: positive regulation of establishment of T lymphocyte polarity; positive regulation of establishment of T-cell polarity; positive regulation of establishment of T-lymphocyte polarity; positive regulation of T cell polarization; positive regulation of T lymphocyte polarization; positive regulation of T-cell polarization
Parent terms: is a positive regulation of T cell activation; is a regulation of establishment of T cell polarity
Regulates: positively regulates establishment of T cell polarity
